# DPY19L1

Organism: Homo sapiens
Source: miEAA, miRTarBase mature

microRNAs (53):
hsa-miR-15a-3p, hsa-miR-642a-5p, hsa-miR-1227-5p, hsa-miR-4518, hsa-miR-4717-5p, hsa-miR-155-5p, hsa-miR-8089, hsa-miR-3664-3p, hsa-miR-6515-3p, hsa-miR-1295b-3p, hsa-miR-4667-5p, hsa-miR-1266-5p, hsa-miR-374a-5p, hsa-miR-942-5p, hsa-miR-637, hsa-miR-7155-5p, hsa-miR-1252-3p, hsa-miR-30a-5p, hsa-miR-5000-3p, hsa-miR-5585-3p, hsa-miR-1-3p, hsa-miR-548c-3p, hsa-miR-4314, hsa-miR-4469, hsa-miR-4700-5p,
hsa-miR-3183, hsa-miR-192-3p, hsa-miR-874-5p, hsa-miR-4776-3p, hsa-miR-128-1-5p, hsa-miR-128-2-5p, hsa-miR-375-3p, hsa-miR-6769b-3p, hsa-miR-26b-5p, hsa-miR-296-5p, hsa-miR-2276-5p, hsa-miR-5704, hsa-miR-4436a, hsa-miR-582-5p, hsa-miR-3662, hsa-miR-6892-3p, hsa-miR-4723-3p, hsa-miR-4480, hsa-miR-1470, hsa-miR-6845-5p, hsa-miR-141-3p, hsa-miR-4667-3p, hsa-miR-6762-5p, hsa-miR-1236-3p, hsa-miR-129-5p,
hsa-miR-200a-3p, hsa-miR-4758-3p, hsa-miR-539-5p
